HSF1
Homo sapiens, Harmonizome dataset Pathway Commons Protein-Protein Interactions

heat shock transcription factor 1. The product of this gene is a heat-shock transcription factor. Transcription of heat-shock genes is rapidly induced after temperature stress. Hsp90, by itself and/or associated with multichaperone complexes, is a major repressor of this gene. [provided by RefSeq, Jul 2008] (NCBI Entrez Gene Database, 3297)

Link: http://www.ncbi.nlm.nih.gov/gene/3297
Set type: interacting protein
Association: protein-protein associations from low-throughput or high-throughput protein-protein interaction data
Measurement: association by data aggregation

Genes (141):
AAMP, AARS1, AKT1S1, ANKMY2, ARPC1B, BAG3, BTF3L4, BTRC, CALU, CAMK2A, CAMK2B, CAMK2D, CAMK2G, CBS, CDC20, CDK6, CEBPB, CHD3, CHST10, CREBBP, CSNK2A1, CSNK2A2, CTPS2, DAXX, DENND5B,
DHPS, DNAJB1, DR1, DSN1, DTD1, EDEM3, EEF1A1, EEF1G, ENO2, EP300, EPS15, EPS15L1, FILIP1, FKBP4, FKBP5, GANAB, GON7, GOPC, GSK3A, GSK3B, GTF2A2, GTF2B, HDAC1, HDAC2, HSBP1,
HSF2, HSF4, HSP90AA1, HSPA1B, HSPA1L, HSPA2, HSPA4, HSPA4L, HSPA8, HSPB1, HSPB2, HSPBP1, IPO11, KIFC3, KNL1, KPNA3, KPNA4, LRSAM1, MAD2L1, MAPK1, MAPK3, MAPK8, MAPK9, MAPKAPK2, MLST8,
MTA1, MTMR2, MTOR, MYO15A, NCOA6, NDC80, NME2, NRF1, NUF2, OGT, PCGF2, PCLAF, PKM, PLIN3, PLK1, PMF1, PPID, PRKACA, PRKCQ, PRKCSH, PRKDC, PTGES3, RABEP1, RALBP1, REPS1,
RPA1, RPA2, RPA3, RPRD1A, RPS19BP1, RPTOR, SESTD1, SIRT1, SMARCA4, SMARCB1, SPC24, SRP9, STAT1, STIP1, STRAP, STUB1, SUB1, SUGT1, SUMO1, SUMO2, SUMO3, SURF2, SYMPK, TACC3, TAF1,
TAF7, TAF9, TARBP1, TBP, THAP11, TIMM13, TPM2, TPRKB, TTC5, UBC, UBE2I, UBE3A, XRCC5, XRCC6, YWHAE, YWHAZ
